Disease: multiple congenital anomalies-hypotonia-seizures syndrome 1
Species: Xenopus tropicalis
Database: Alliance of Genome Resources disease annotations
Description: A multiple congenital anomalies-hypotonia-seizures syndrome that is characterized by neonatal hypotonia, lack of psychomotor development, seizures, dysmorphic features, and variable congenital anomalies involving the cardiac, urinary, and gastrointestinal systems and has material basis in homozygous mutation in the PIGN gene on chromosome 18q21.
Identifier: DOID:0080138
Synonyms: glycosylphosphatidylinositol biosynthesis defect 3; GPIBD3; MCAHS1
Parent terms: is a autosomal recessive disease; is a multiple congenital anomalies-hypotonia-seizures syndrome
Evidence codes: IEA electronic annotation

Associated genes (1):
- pign (phosphatidylinositol glycan anchor biosynthesis class N): implicated via orthology, IEA based on PIGN (Hsa)
